# phagosome maturation

Organism: Rattus norvegicus
Source: Gene Ontology annotations
Aspect: biological process
Evidence codes: IEA electronic annotation; ISO sequence orthology; ISS sequence or structural similarity

A process that is carried out at the cellular level which results in the arrangement of constituent parts of a phagosome within a cell. Phagosome maturation begins with endocytosis and formation of the early phagosome and ends with the formation of the hybrid organelle, the phagolysosome.

Genes annotated directly (6):
- Mreg (melanoregulin): involved in, IEA; ISO
- Rab14 (RAB14, member RAS oncogene family): involved in, IEA
- Rab31 (RAB31, member RAS oncogene family): involved in, ISS; IEA; ISO
- Rab34 (RAB34, member RAS oncogene family): involved in, ISS; ISO
- Rab43 (RAB43, member RAS oncogene family): involved in, ISS; ISO
- Slc9a9 (solute carrier family 9 member A9): involved in, IEA; ISO

Genes annotated directly: involved in, ISO (4):
Mcoln1, Mtmr4, Pikfyve, Unc13b

Further genes annotated to more specific terms (17):
- Slamf8 (SLAM family member 8)
- Tmem175 (transmembrane protein 175)
- Syt7 (synaptotagmin 7)
- Rab7b (Rab7b, member RAS oncogene family)
- Rab20 (RAB20, member RAS oncogene family)
- Slc4a7 (solute carrier family 4 member 7)
- Rab39a (RAB39A, member RAS oncogene family)
- P2rx7 (purinergic receptor P2X 7)
- Cln3 (CLN3 lysosomal/endosomal transmembrane protein, battenin)
- Spg11 (SPG11 vesicle trafficking associated, spatacsin)
- Arl8b (ARF like GTPase 8B)
- Srpx (sushi-repeat-containing protein, X-linked)
- Rab38 (RAB38, member RAS oncogene family)
- Coro1a (coronin 1A)
- Myo7a (myosin VIIA)
- Pla2g5 (phospholipase A2, group V)
- Rab7a (RAB7A, member RAS oncogene family)

Identifier: GO:0090382
Parent terms: is a organelle organization
Child terms with annotated genes: phagolysosome assembly (17); phagosome acidification (6); phagosome maturation involved in apoptotic cell clearance (1)
